GO term: nucleoside transmembrane transport
Species: Homo sapiens
Database: Gene Ontology annotations
Description: The directed movement of nucleoside across a membrane.
Identifier: GO:1901642
Synonyms: nucleoside membrane transport
Parent terms: is a nucleoside transport; is a transmembrane transport
Child terms with annotated genes: purine nucleoside transmembrane transport (5); uridine transmembrane transport (6); nucleoside import across plasma membrane (1)
Aspect: biological process
Evidence codes: IBA biological aspect of ancestor; IDA direct assay; IEA electronic annotation; IMP mutant phenotype

Genes annotated directly (7):
- SLC29A4 (solute carrier family 29 member 4): involved in, IEA
- SLC28A1 (solute carrier family 28 member 1): involved in, IDA (has target start location external side of plasma membrane; has end location cytoplasmic side of plasma membrane; has input uridine) PMID:22492015; IEA
- SLC28A3 (solute carrier family 28 member 3): involved in, IDA (has target start location external side of plasma membrane; has end location cytoplasmic side of plasma membrane; has input uridine) PMID:22492015; IEA
- SLC29A2 (solute carrier family 29 member 2): involved in, IDA PMID:10722669; IDA PMID:12527552; IDA PMID:12590919; IDA PMID:16214850; 5 more
- SLC29A3 (solute carrier family 29 member 3): involved in, IDA PMID:15701636; IMP PMID:19164483; IDA PMID:20595384; IDA PMID:28729424; 1 more
- SLC28A2 (solute carrier family 28 member 2): involved in, IDA (has target start location external side of plasma membrane; has target end location cytoplasmic side of plasma membrane; has input uridine) PMID:10087507; IDA (has target start location external side of plasma membrane; has end location cytoplasmic side of plasma membrane; has input uridine) PMID:22492015; IEA; IBA
- SLC29A1 (solute carrier family 29 member 1 (Augustine blood group)): involved in, IDA PMID:10722669; IDA PMID:10755314; IDA PMID:12527552; IDA PMID:35790189; 3 more

Further genes annotated to more specific terms (1):
SLC25A26
